Organism: Homo sapiens
Source: Comparative Toxicogenomics Database

Marker or mechanism genes (4):
- ABCC6 (ATP binding cassette subfamily C member 6): PMID 11880368, 12069597, 14667841, 16571645, 17045963
- ABCC6A: PMID 25758222
- XYLT1 (xylosyltransferase 1): OMIM 264800
- XYLT2 (xylosyltransferase 2): PMID 16571645

Disease: Pseudoxanthoma Elasticum
Identifier: MESH:D011561
